Organism: Xenopus laevis
Source: Alliance of Genome Resources disease annotations
Evidence codes: IEA electronic annotation

Associated genes (1):
- fancf.L: implicated via orthology, IEA based on FANCF (Hsa)

Disease: Fanconi anemia complementation group F
A Fanconi anemia that has material basis in homozygous or compound heterozygous mutation in the FANCF gene on chromosome 11p15.
Identifier: DOID:0111088
Synonyms: FANCF; FANCF-RELATED DISORDERS
Parent terms: is a monogenic disease; is a Fanconi anemia
